# abnormal intraocular pressure

Organism: Mus musculus (genes given as human orthologs)
Source: Harmonizome dataset MPO Gene-Phenotype Associations
Set type: phenotype
Association: gene-phenotype associations from phenotyping studies of knockout mice
Measurement: association by various assays depending on phenotype

An anomaly in the amount of force per unit area exerted by the intraocular fluid within the eye. (Human Phenotype Ontology, HP_0012632)

Genes (15):
VAV2, PRSS56, MYOC, LMX1B, BEST2, TYR, BMP4, ROCK2, SH3PXD2B, TDRD7, LEPR, ROCK1, GUCY1A1, COL1A1, ADORA3

Link: http://www.informatics.jax.org/searches/Phat.cgi?id=MP:0005257
